# H4/H2A histone acetyltransferase complex

Organism: Homo sapiens
Source: Harmonizome dataset GO Cellular Component Annotations 2023
Set type: cellular component
Association: gene-cellular component associations from curated gene annotations
Measurement: association by literature curation

A multisubunit complex that catalyzes the acetylation of histones H4 and H2A. (Gene Ontology, GO_0043189)

Genes (30):
- MSL3B (MSL complex subunit 3B)
- KAT5 (lysine acetyltransferase 5)
- POTEJ (POTE ankyrin domain family member J)
- ACTL6A (actin like 6A)
- ACTBL2 (actin beta like 2)
- BRD8 (bromodomain containing 8)
- MRGBP (MRG domain binding protein)
- ACTB (actin beta)
- POTEKP (POTE ankyrin domain family member K, pseudogene)
- YEATS4 (YEATS domain containing 4)
- VPS72 (vacuolar protein sorting 72 homolog)
- DMAP1 (DNA methyltransferase 1 associated protein 1)
- MORF4L1 (mortality factor 4 like 1)
- RUVBL2 (RuvB like AAA ATPase 2)
- POTEI (POTE ankyrin domain family member I)
- POTEE (POTE ankyrin domain family member E)
- EP400 (E1A binding protein p400)
- MEAF6 (MYST/Esa1 associated factor 6)
- POTEF (POTE ankyrin domain family member F)
- MBTD1 (mbt domain containing 1)
- MORF4L2 (mortality factor 4 like 2)
- EPC2 (enhancer of polycomb 2)
- ING3 (inhibitor of growth family member 3)
- MSL3 (MSL complex subunit 3)
- RUVBL1 (RuvB like AAA ATPase 1)
- EPC1 (enhancer of polycomb 1)
- ACTL6B (actin like 6B)
- ACTL9 (actin like 9)
- YEATS2 (YEATS domain containing 2)
- TRRAP (transformation/transcription domain associated protein)

Link: http://amigo.geneontology.org/amigo/term/GO:0043189
